GO term: beta-catenin binding
Species: Gallus gallus
Database: Gene Ontology annotations
Description: Binding to a catenin beta subunit.
Identifier: GO:0008013
Parent terms: is a protein binding
Aspect: molecular function
Evidence codes: IBA biological aspect of ancestor; IDA direct assay; IEA electronic annotation; ISS sequence or structural similarity; NAS non-traceable author statement

Genes annotated directly (3):
- AXIN1 (axin 1): enables, IBA; IEA; ISS
- VCL (vinculin): enables, IDA PMID:20086044; IBA
- CDH11 (cadherin 11): enables, NAS PMID:17562872; IBA

Genes annotated directly: enables, IEA (39):
- A0A8V0YHD2
- A0A8V0YNK0
- ADNP (activity dependent neuroprotector homeobox)
- AMER1 (APC membrane recruitment protein 1)
- AR (androgen receptor)
- ASH2L (ASH2 like histone lysine methyltransferase complex subunit)
- CSNK2A1 (casein kinase 2 alpha 1)
- CTNNBIP1 (catenin beta interacting protein 1)
- DACT1 (dishevelled binding antagonist of beta catenin 1)
- DACT2 (dishevelled binding antagonist of beta catenin 2)
- DLG5 (discs large MAGUK scaffold protein 5)
- DVL1 (dishevelled segment polarity protein 1)
- EP300 (E1A binding protein p300)
- ESR1 (estrogen receptor 1)
- FOXO1 (forkhead box O1)
- FOXO4 (forkhead box O4)
- GJA1 (gap junction protein alpha 1)
- GLI3 (GLI family zinc finger 3)
- KANK1 (KN motif and ankyrin repeat domains 1)
- LZIC (leucine zipper and CTNNBIP1 domain containing)
- MED12 (mediator complex subunit 12)
- MED12L (mediator complex subunit 12L)
- PARK2 (parkin RBR E3 ubiquitin protein ligase)
- PSEN1 (presenilin 1)
- PTEN (phosphatase and tensin homolog)
- PTPRK (protein tyrosine phosphatase, receptor type K)
- PTPRT (protein tyrosine phosphatase, receptor type T)
- PTPRU (protein tyrosine phosphatase, receptor type U)
- SALL1 (spalt like transcription factor 1)
- SLC9A3R1 (SLC9A3 regulator 1)
- SLC9A3R2 (SLC9A3 regulator 2)
- SOX30 (SRY-box 30)
- SOX9 (SRY-box 9)
- SPECC1L (sperm antigen with calponin homology and coiled-coil domains 1 like)
- TAX1BP3 (Tax1 binding protein 3)
- TCF7 (transcription factor 7)
- TCF7L2 (transcription factor 7-like 2 (T-cell specific, HMG-box))
- TRPC4 (transient receptor potential cation channel subfamily C member 4)
- TSTD1 (thiosulfate sulfurtransferase like domain containing 1)

Genes annotated directly: enables, IEA; IBA (4):
- BCL9 (BCL9 transcription coactivator)
- APC2 (APC2, WNT signaling pathway regulator)
- APC (APC, WNT signaling pathway regulator)
- BCL9L (BCL9 like)

Genes annotated directly: enables, IBA (20):
CDH22 CDH4 AXIN2 CDH9 CDH15 CDHR1 A0A8V0Z5U7 CDH6 CDH20 CDH17 CDH10 CDH12 CDH3 CDHR5 CDH13 CDH8 CDH7 CTNNA2 CDH19 LOC414835

Genes annotated directly: enables, IBA; IEA (6):
- AJAP1 (adherens junctions associated protein 1)
- CDH1 (cadherin 1)
- CDH2 (cadherin 2)
- CDH5 (cadherin 5)
- CTNNA1 (catenin alpha 1)
- CTNNA3 (catenin alpha 3)
